# regulation of primitive erythrocyte differentiation (GO:0010725)

Organism: Danio rerio
Source: FishEnrichr library GO Biological Process GeneRIF
Set type: genes linked to the term through PubMed papers that mention both

Genes (20):
- zbtb33 (zinc finger and BTB domain containing 33)
- pdcd2 (programmed cell death 2)
- ptpn9a (protein tyrosine phosphatase non-receptor type 9a)
- cebpa (CCAAT enhancer binding protein alpha)
- gfi1aa (growth factor independent 1A transcription repressor a)
- gfi1b (growth factor independent 1B transcriptional repressor)
- gata2a (GATA binding protein 2a)
- mpx (myeloid-specific peroxidase)
- blvrb (biliverdin reductase B)
- elavl1a (ELAV like RNA binding protein 1a)
- etsrp (ETS1-related protein)
- rpl5a (ribosomal protein L5a)
- npas4l (neuronal PAS domain protein 4 like)
- hoxb4a (homeobox B4a)
- bmi1a (BMI1 proto-oncogene, polycomb ring finger a)
- gata1a (GATA binding protein 1a)
- blvra (biliverdin reductase A)
- stat3 (signal transducer and activator of transcription 3 (acute-phase response factor))
- spi1b (Spi-1 proto-oncogene b)
- hmox1a (heme oxygenase 1a)
